Organism: Danio rerio
Source: FishEnrichr library GO Biological Process 2018
Set type: genes annotated to a Gene Ontology biological process

Genes (9):
- man2a2 (mannosidase, alpha, class 2A, member 2)
- man2b1 (mannosidase, alpha, class 2B, member 1)
- park7 (parkinson protein 7)
- aga (aspartylglucosaminidase)
- engase (endo-beta-N-acetylglucosaminidase)
- man2b2 (mannosidase, alpha, class 2B, member 2)
- ngly1 (N-glycanase 1)
- zgc:153169 (zgc:153169)
- man2a1 (mannosidase, alpha, class 2A, member 1)

Gene set: protein deglycosylation (GO:0006517)
